Organism: Mus musculus
Source: Mouse Genome Informatics, Mammalian Phenotype annotations of single-gene genotypes

Genes whose perturbation gives this phenotype (3):
- Vegfa (vascular endothelial growth factor A): Vegfa<tm1Pec>/Vegfa<tm1Pec> PMID:12039984
- Mitf (melanogenesis associated transcription factor): Mitf<Tg(Tff3-Tmem207)2Tamo>/Mitf<+> PMID:28666097
- Pou3f3 (POU domain, class 3, transcription factor 3): Pou3f3<tm1Rmc>/Pou3f3<tm1Rmc> PMID:11859196

Further genes annotated to more specific terms (4):
Umod, Mks1, Clcnkb, Invs

Phenotype: abnormal loop of Henle morphology
any structural anomaly of the section of the renal tubule in the kidney medulla with a hairpin bend; consists of a descending limb and an ascending limb, and is situated between the proximal convoluted tubule to the distal convoluted tubule; it functions to reabsorb water and ions from the urine
Identifier: MP:0004755
Synonyms: abnormal ansa nephroni morphology; abnormal limb of Henle
Parent terms: is a abnormal renal tubule morphology
Child terms with annotated genes: abnormal loop of Henle descending limb morphology (1); abnormal loop of Henle ascending limb morphology (4); truncated loop of Henle (1)
